increased T cell proliferation
Rattus norvegicus, Rat Genome Database, Mammalian Phenotype annotations

increase in the ability of a naive T cell population to undergo rapid expansion by cell division in response to stimuli

Identifier: MP:0005348
Synonyms: enhanced T cell proliferation; enhanced T-cell proliferation; increased T-cell proliferation; T cell hyperproliferation; T-cell hyperproliferation
Parent terms: is a increased cell proliferation; is a abnormal T cell proliferation

Genes whose perturbation gives this phenotype (1):
- Themis (thymocyte selection associated): PMID:22275874
